Organism: Homo sapiens
Source: Human Reference Atlas ASCT+B tables
Organ: prostate
References: doi:10.1002/path.5751

Gene markers (3):
CA4 GJA1 PECAM1

Cell type: capillary endothelial cell, prostate
Located in: blood vessel endothelium
